# Mild global developmental delay

Organism: Homo sapiens
Source: Enrichr library DisGeNET
Set type: genes associated with a disease
Resource: https://www.disgenet.org

Genes (20):
ATRIP, RNF168, KCNJ11, PLK4, TRAIP, MT-TK, ASPA, GJA1, CENPE, CEP152, NONO, RBBP8, ABCC8, ATR, TBX4, CDC6, ACTB, NSMCE3, PCNT, CPAP
